Organism: Homo sapiens
Source: Harmonizome dataset GeneRIF Biological Term Annotations
Set type: biological term
Association: gene-biological term associations from literature-supported statements describing functions of genes
Measurement: association by literature curation

Genes (259):
ABCG2, ADCYAP1, ADGRB3, ADGRF3, ADORA2A, ADORA2B, AFP, AGR2, AGRP, AKR1C3, AKT1, ALK, AMACR, ANGPT2, APC, APLP1, AR, ASCL1, ATM, ATOH1, ATRX, AURKA, AVP, B3GAT1, BAX,
BCL2, BDNF, BIRC5, BMP6, BRAF, BRS3, CARTPT, CASP8, CCN2, CCNA2, CCND1, CCNE1, CD44, CDC42, CDH2, CDKN1A, CDKN1B, CDX2, CGA, CGB3, CHGA, CHGB, CLDN4, CLU, COL18A1,
CPE, CRH, CRHBP, CXCL8, CXCR2, CYP1A2, CYP2C19, CYP2D6, DAD1, DAXX, DEK, DLK1, DNMT3A, DPYSL5, DRD2, E2F1, EGF, EGFR, ELAVL4, ELOA, ENG, ENO2, ERBB2, ERBB3, ERBB4,
ESR1, EZH2, FGFR4, FKBP5, FOXM1, FOXN3, FSHR, GAL, GALP, GALR3, GAST, GCG, GCGR, GGH, GHRH, GHRL, GIPR, GLI1, GLP1R, GNAL, GNAS, GNRH1, GPC3, GREM1, GRP,
H1-10, H1-5, HCRTR1, HERC5, HES1, HIF1A, HLA-DRB4, HMOX1, HTR2B, IFNG, IGF1, IGF2BP3, IL12A, IL13RA2, IL18, IL1B, IL2, IL6, INA, INSL5, INSM1, IRF2BPL, ISL1, ITGAV, ITGB3,
JAKMIP2, KCNB1, KISS1, KIT, KL, KLF4, KRT18, KRT19, KRT20, KRT7, KRT8, LEP, LGALS3BP, LHCGR, LTA, MAP2, MAP2K1, MEN1, MEP1B, MET, MIF, MIR106B, MIR155, MIR193B, MKI67,
MTA1, MTAP, MTOR, MUC13, NCAM1, NEUROD1, NEUROG3, NFKB1, NKX2-1, NKX2-2, NOTCH1, NPSR1, NPY2R, NR3C1, NTRK2, NTRK3, ODC1, OPRK1, OR51E1, PACSIN3, PAK4, PAX5, PAX8, PDGFRA, PDX1,
PGF, PGR, PHLDA3, PIK3CA, PLSCR1, PNMA2, PNPLA6, POMC, POU5F1, PPY, PROM1, PTEN, PTH, PTK2, PTPN1, PTPRA, PTPRN2, PTPRZ1, PXN, QRFP, QRFPR, RAC1, RAF1, RB1, REG4,
RET, RHOA, RLN2, RPS3A, SCG2, SCG3, SCG5, SCTR, SERPINB8, SHH, SKP2, SLC2A1, SLC6A2, SLC6A4, SLC7A5, SMARCA4, SNAI1, SNAP25, SOCS7, SOD2, SOX2, SPP1, SRPX, SRSF2, SST,
SSTR1, SSTR2, SSTR3, SSTR5, STK11, SYP, TAC1, TAC3, TCF7L2, TERT, TGFA, TH, TJP1, TNF, TNFRSF11B, TNFSF11, TP53, TP63, TRH, TRPM8, TSC2, TTF1, TYMS, UCHL1, UNC13D,
VCL, VEGFA, VEGFC, VGF, VIL1, VIP, VIPR1, WNT5A, ZBTB16

Gene list: neuroendocrine
